Gene list: OLQsoDR(WBbt:0004425)
Species: Caenorhabditis elegans
Database: WormEnrichr library Anatomic Associations WormBase 2018
Set type: genes associated with an anatomical structure

Genes (9):
pnc-1 inx-13 ptr-10 inx-12 dpy-31 unc-7 lev-8 inx-5 itx-1
